GO term: negative regulation of nucleotide-binding oligomerization domain containing 2 signaling pathway
Species: Gallus gallus
Database: Gene Ontology annotations
Description: Any process that stops, prevents, or reduces the frequency, rate, or extent of the nucleotide-binding oligomerization domain containing 2 (NOD2) pathway.
Identifier: GO:0070433
Synonyms: negative regulation of NOD2 signaling pathway; negative regulation of nucleotide-binding oligomerization domain containing 2 signalling pathway
Parent terms: is a negative regulation of nucleotide-binding domain, leucine rich repeat containing receptor signaling pathway; is a regulation of nucleotide-binding oligomerization domain containing 2 signaling pathway
Regulates: negatively regulates nucleotide-binding oligomerization domain containing 2 signaling pathway
Aspect: biological process
Evidence codes: IEA electronic annotation

Genes annotated directly (3):
- ERBIN (erbb2 interacting protein): involved in, IEA
- PTPN22 (protein tyrosine phosphatase non-receptor type 22): involved in, IEA
- TNFAIP3 (TNF alpha induced protein 3): involved in, IEA
